Compound: indoramin
Species: Rattus norvegicus
Database: DrugCentral

Targets (6):
- Adra2a (adrenoceptor alpha 2A): pKi 4.92; gpcr
- Adra1d (adrenoceptor alpha 1D): pKi 6.21; gpcr
- Adra2b (adrenoceptor alpha 2B): pKi 4.92; gpcr
- Adra1b (adrenoceptor alpha 1B): pKi 7.61; gpcr
- Adra1a (adrenoceptor alpha 1A): pKi 7.61; gpcr
- Adra2c (adrenoceptor alpha 2C): pKi 4.92; gpcr
